selenocysteine incorporation
Mus musculus, Gene Ontology annotations

The incorporation of selenocysteine into a peptide; uses a special tRNA that recognizes the UGA codon as selenocysteine, rather than as a termination codon. Selenocysteine is synthesized from serine before its incorporation; it is not a posttranslational modification of peptidyl-cysteine.

Identifier: GO:0001514
Parent terms: is a translational readthrough
Aspect: biological process
Evidence codes: IBA biological aspect of ancestor; IDA direct assay; IEA electronic annotation; IMP mutant phenotype; ISO sequence orthology; ISS sequence or structural similarity

Genes annotated directly (7):
- Trnau1ap (tRNA selenocysteine 1 associated protein 1): involved in, IDA PMID:16230358; IBA
- Eefsec (eukaryotic elongation factor, selenocysteine-tRNA-specific): acts upstream of or within, IDA PMID:10970870; IMP PMID:10992298; IDA PMID:11265756; IMP PMID:11890935; 1 more | involved in, IBA; IEA; ISO
- Secisbp2 (SECIS binding protein 2): acts upstream of or within, IMP PMID:24274065; IMP (has input Gpx4) PMID:24844465; IMP (has input Gpx1) PMID:24844465; IMP (has input Selenow) PMID:24844465; 3 more | involved in, IBA; ISO; IEA
- Secisbp2l (SECIS binding protein 2-like): involved in, IEA
- Pstk (phosphoseryl-tRNA kinase): acts upstream of or within, IDA PMID:15317934 | involved in, IDA PMID:17194211
- Sepsecs (Sep (O-phosphoserine) tRNA:Sec (selenocysteine) tRNA synthase): involved in, IDA PMID:16230358; IBA; IEA; ISO
- Sars1 (seryl-tRNA synthetase 1): involved in, ISS; IEA; ISO
